Organism: Homo sapiens
Source: miEAA, miRPathDB Reactome mature

microRNAs (24):
hsa-miR-126-3p hsa-miR-1268a hsa-miR-1268b hsa-miR-143-3p hsa-miR-152-3p hsa-miR-200b-3p hsa-miR-200c-3p hsa-miR-214-3p hsa-miR-218-1-3p hsa-miR-302a-5p hsa-miR-376c-3p hsa-miR-429 hsa-miR-433-3p hsa-miR-4632-3p hsa-miR-4643 hsa-miR-503-5p hsa-miR-548b-3p hsa-miR-550a-3p hsa-miR-585-3p hsa-miR-622 hsa-miR-6826-5p hsa-miR-7109-3p hsa-miR-8068 hsa-miR-9-3p

microRNA set: Insulin receptor signalling cascade
